Organism: Mus musculus
Source: CellMarker 2.0
Tissue: Undefined
Condition: normal

Marker genes (2):
- Alb (albumin): experiment (PMID 32929989)
- Ttr (transthyretin): experiment (PMID 32929989)

Cell type: Hepatocyte, Undefined
Cell Ontology: CL:0000182
Papers: Single-Cell RNA Sequencing Unveils Unique Transcriptomic Signatures of Organ-Specific Endothelial Cells. Circulation 2020 (PMID 32929989)
